GO term: protein localization to motile cilium
Species: Xenopus laevis
Database: Gene Ontology annotations
Description: A process in which a protein is transported to, or maintained in, a location within a motile cilium.
Identifier: GO:0120229
Parent terms: is a protein localization to cilium
Aspect: biological process
Evidence codes: ISS sequence or structural similarity

Genes annotated directly (1):
- dnaaf11.L (dynein axonemal assembly factor 11 L homeolog): acts upstream of or within, ISS
